PD135132
Homo sapiens, Probes & Drugs

Targets (23):
- ABL1 (ABL proto-oncogene 1, non-receptor tyrosine kinase): covalent
- AKT1 (AKT serine/threonine kinase 1): covalent
- CDK2 (cyclin dependent kinase 2): covalent
- EGFR (epidermal growth factor receptor): covalent; biochemical pActivity 8.01
- ERBB2 (erb-b2 receptor tyrosine kinase 2): covalent; biochemical pActivity 7.74
- ERBB4 (erb-b2 receptor tyrosine kinase 4): covalent
- FGFR1 (fibroblast growth factor receptor 1): covalent
- FGFR2 (fibroblast growth factor receptor 2): covalent; biochemical pActivity 5.7
- FLT1 (fms related receptor tyrosine kinase 1): covalent; biochemical pActivity 5.0
- FLT3 (fms related receptor tyrosine kinase 3): covalent
- FLT4 (fms related receptor tyrosine kinase 4): covalent; biochemical pActivity 5.35
- IGF1R (insulin like growth factor 1 receptor): covalent
- KDR (kinase insert domain receptor): covalent; biochemical pActivity 6.22
- KIT (KIT proto-oncogene, receptor tyrosine kinase): covalent
- LCK (LCK proto-oncogene, Src family tyrosine kinase): covalent
- MAPK1 (mitogen-activated protein kinase 1): covalent
- MET (MET proto-oncogene, receptor tyrosine kinase): covalent
- PDGFRA (platelet derived growth factor receptor alpha): covalent
- PDGFRB (platelet derived growth factor receptor beta): covalent
- RAF1 (Raf-1 proto-oncogene, serine/threonine kinase): biochemical pActivity 5.0
- RET (ret proto-oncogene): covalent
- SRC (SRC proto-oncogene, non-receptor tyrosine kinase): covalent
- TEK (TEK receptor tyrosine kinase): biochemical pActivity 5.66
